GOMF_OXIDOREDUCTASE_ACTIVITY_ACTING_ON_THE_CH_CH_GROUP_OF_DONORS_NAD_OR_NADP_AS_ACCEPTOR
Mus musculus, MSigDB 2026.2.Mm, GO molecular function

oxidoreductase activity, acting on the CH-CH group of donors, NAD or NADP as acceptor

Exact source: GO:0016628

Members (41):
- Akr1b1 (aldo-keto reductase family 1 member B)
- Akr1c12 (aldo-keto reductase family 1, member C12)
- Akr1c13 (aldo-keto reductase family 1, member C13)
- Akr1c14 (aldo-keto reductase family 1, member C14)
- Akr1c18 (aldo-keto reductase family 1, member C18)
- Akr1c19 (aldo-keto reductase family 1, member C19)
- Akr1c20 (aldo-keto reductase family 1, member C20)
- Akr1c21 (aldo-keto reductase family 1, member C21)
- Akr1c6 (aldo-keto reductase family 1, member C6)
- Akr1cl (aldo-keto reductase family 1, member C-like)
- Akr1d1 (aldo-keto reductase family 1, member D1)
- Bdh2 (3-hydroxybutyrate dehydrogenase, type 2)
- Blvra (biliverdin reductase A)
- Blvrb (biliverdin reductase B)
- Cyp2s1 (cytochrome P450, family 2, subfamily s, polypeptide 1)
- Decr1 (2,4-dienoyl CoA reductase 1, mitochondrial)
- Decr2 (2-4-dienoyl-Coenzyme A reductase 2, peroxisomal)
- Dhcr24 (24-dehydrocholesterol reductase)
- Dhcr7 (7-dehydrocholesterol reductase)
- Dhdh (dihydrodiol dehydrogenase)
- Dhrsx (dehydrogenase/reductase X linked)
- Dpyd (dihydropyrimidine dehydrogenase)
- Dus1l (dihydrouridine synthase 1 like)
- Dus2 (dihydrouridine synthase 2)
- Dus3l (dihydrouridine synthase 3 like)
- Dus4l (dihydrouridine synthase 4 like)
- Fasn (fatty acid synthase)
- Lbr (lamin B receptor)
- Mecr (mitochondrial trans-2-enoyl-CoA reductase)
- Pecr (peroxisomal trans-2-enoyl-CoA reductase)
- Ptges2 (prostaglandin E synthase 2)
- Ptgr1 (prostaglandin reductase 1)
- Ptgr2 (prostaglandin reductase 2)
- Ptgr3 (prostaglandin reductase 3)
- Srd5a1 (steroid 5 alpha-reductase 1)
- Srd5a2 (steroid 5 alpha-reductase 2)
- Srd5a3 (steroid 5 alpha-reductase 3)
- Tbxas1 (thromboxane A synthase 1, platelet)
- Tecr (trans-2,3-enoyl-CoA reductase)
- Tecrl (trans-2,3-enoyl-CoA reductase-like)
- Tm7sf2 (transmembrane 7 superfamily member 2)
